Organism: Drosophila melanogaster
Source: GTRD 18.06
Method: at least one ChIP-seq meta-cluster of the factor in the promoter, -1000 to +100 bp from the transcription start site

Bound genes (737):
Ac78C, Adar, Adck1, Adck5, Adk2, Adsl, Adss, AhcyL2, alc, Alg3, alpha-Catr, alpha-Man-Ib, Ama, amon, AMPdeam, AnxB11, aph-1, Apoltp, aralar1, Argk1, Arl1, asRNA:CR11538, asRNA:CR43964, asRNA:CR44512, asRNA:CR45928,
asRNA:CR46005, asRNA:CR46263, Atf3, aus, axed, Axn, B4, B52, bark, bbx, BCAS2, bel, betaTub97EF, bgm, blw, bnl, BOD1, Boot, brk, brm, bru2, Btk, btsz, bves, bys,
CBP, cbt, Ccz1, Cdc37, CenG1A, Cftr, CG10165, CG10286, CG10353, CG10413, CG10600, CG10602, CG10628, CG10931, CG10947, CG11151, CG11267, CG11309, CG1142, CG11444, CG1146, CG11594, CG11597, CG11638, CG11892,
CG11961, CG11964, CG12194, CG12236, CG12316, CG12535, CG1275, CG12929, CG13016, CG13018, CG13315, CG13334, CG13390, CG13501, CG13510, CG13511, CG1354, CG13690, CG13743, CG13893, CG13912, CG13917, CG13921, CG14100, CG14478,
CG14629, CG14762, CG14805, CG14817, CG14853, CG14860, CG14965, CG15071, CG15096, CG15282, CG15390, CG15514, CG15717, CG15747, CG1628, CG1635, CG16762, CG1677, CG16779, CG16787, CG16956, CG17122, CG17261, CG17294, CG17325,
CG1774, CG17778, CG17839, CG17896, CG17982, CG1812, CG18128, CG18622, CG18809, CG1998, CG2059, CG2765, CG2993, CG30015, CG3009, CG30099, CG30122, CG3021, CG31038, CG31223, CG31510, CG31638, CG31676, CG31689, CG31789,
CG31886, CG32022, CG32264, CG32369, CG32486, CG32638, CG32814, CG33116, CG33169, CG33170, CG33177, CG3337, CG33725, CG3376, CG33792, CG33932, CG34126, CG34290, CG34355, CG3437, CG34459, CG3552, CG3556, CG3609, CG3625,
CG3698, CG3703, CG3902, CG3918, CG42238, CG42260, CG42305, CG42340, CG42394, CG42565, CG42613, CG42671, CG42699, CG42724, CG42741, CG42784, CG42788, CG42815, CG4294, CG43293, CG43325, CG43326, CG43390, CG43658, CG43693,
CG43850, CG44286, CG45085, CG45087, CG4586, CG4592, CG46315, CG46339, CG4829, CG5096, CG5098, CG5335, CG5535, CG5541, CG5611, CG5715, CG5757, CG5805, CG5823, CG5835, CG5946, CG6178, CG6424, CG6511, CG6602,
CG6693, CG6763, CG6785, CG7148, CG7183, CG7220, CG7378, CG7430, CG7601, CG7632, CG7656, CG7737, CG7768, CG7943, CG7966, CG7988, CG8026, CG8079, CG8132, CG8249, CG8320, CG8353, CG8360, CG8372, CG8414,
CG8661, CG8788, CG8892, CG8908, CG9004, CG9119, CG9205, CG9992, chb, Chchd2, CheA56a, chif, CHMP2B, chn, Chro, Chs2, CIA30, Ciao1, Cip4, Cipc, CkIalpha, Clic, cm, Cmpk, Col4a1,
comm, Coq7, COX6B, cpo, CR33222, crb, CrebB, ctp, CycD, Cyp6u1, D19B, D2hgdh, DAAM, dco, DEF8, Desat1, Dh31-R, dhd, Dic1, dikar, dnc, Doc3, Dph2, Dph4, Dpit47,
dpy, Drat, Dref, Drip, drl, dsd, Duox, dup, Dus2, Dus3, dx, Dysb, E(spl)m3-HLH, E23, ec, eEF1alpha1, eIF1, eIF2Bbeta, eIF6, Elp5, Elp6, emc, eRF3, Esyt2, Ets96B,
ex, Fas2, fax, FBgn0026370, FBgn0036999, FBgn0050456, FBgn0050497, FBgn0086047, FBgn0260441, FBgn0262511, FBgn0266526, Fbxl4, Fem-1, fkh, fliI, for, fru, fs(1)h, fs(1)N, Fur1, fws, fz3, GAPcenA, Gapdh2, GEFmeso,
Gfat2, gish, Gli, Glyp, Gmap, Gmppb, goe, Gp150, Gpat4, Gpo1, Gprk2, Gr64a, GstE12, GstE13, Gycbeta100B, hang, HDAC1, hebe, heca, Hexo2, Hmgs, Hmt4-20, Hpf1, HPS1, Hr51,
Hrb87F, Hsc70-3, Hsp27, Hsp83, htk, InR, Itgbn, jar, Jheh1, JhI-26, jigr1, jp, Kah, Kap-alpha3, kel, ken, kuk, kuz, l(1)G0320, l(2)gd1, l(3)neo38, lace, Lamtor3, LanB1, larp,
lilli, Lk6, lncRNA:CR31840, lncRNA:CR42657, lncRNA:CR42794, lncRNA:CR43126, lncRNA:CR43287, lncRNA:CR43644, lncRNA:CR43859, lncRNA:CR44082, lncRNA:CR44084, lncRNA:CR44150, lncRNA:CR44651, lncRNA:CR44725, lncRNA:CR44773, lncRNA:CR44805, lncRNA:CR44868, lncRNA:CR44895, lncRNA:CR44966, lncRNA:CR45119, lncRNA:CR45183, lncRNA:CR45196, lncRNA:CR45251, lncRNA:CR45393, lncRNA:CR45585,
lncRNA:CR45593, lncRNA:CR45809, lncRNA:CR45954, lncRNA:CR46006, lncRNA:CR46229, Lon, Lpin, Lrp4, Mad, magu, Mal-A3, Mal-A4, Mal-A5, MAPk-Ak2, mars, mdu, MED19, MED6, MEP-1, Mer, MESR4, mfr, MFS10, MFS18, Mgat2,
MICAL-like, milt, mir-314, mir-4962, mir-4981, mir-9378, Mkk4, Mks1, mlt, Moca-cyp, Mon1, Mondo, moody, Mpc1, Mppe, Mrp5, mRpL23, mRpL41, mRpS2, mRpS23, mRpS6, msi, Mst36Fa, Mtl, mts,
mtsh, muc, Muc68D, muskelin, Mybbp1A, Myd88, Naa80, NaCP60E, Nadk1a, nclb, Ndf, Neb-cGP, nebu, nej, Nelf-A, Nelf-E, Nemp, Nepl19, Nepl20, Nmda1, Nopp140, Np, Nrg, NSD, Nsf2,
Ntan1, NTPase, Nup37, Nup58, Nup93-1, Obp99b, Or9a, org-1, osp, p38a, p53, P5cr-2, PAN3, papi, path, Pcyt1, Pdp1, pds5, Pdss2, Pepck1, Pex11ab, Pgant4, PGRP-LF, ph-p, Phf5a,
phu, pic, PIG-F, PIG-Q, pigs, pip, pk, PKD, plu, plx, Pngl, PNPase, ppk11, ppk16, ppk27, prage, Prps, Prx2, Ptpmeg2, pum, px, PyK, r, Rab18, Rack1,
Rae1, RasGAP1, Rchy1, rdgB, rdgC, Rdh1, Reck, Regnase-1, regucalcin, Reph, Reps, rgn, Rho1, RhoGAP19D, RhoGAP71E, Rhp, Rif1, Rlip, RluA-1, Rme-8, Rnp4F, Rok, rols, RpL10Ab, RpL13,
RpL13A, RpL14, RpL17, RpL18A, RpL22, RpL23A, RpL26, RpL28, RpL3, RpL30, RpL31, RpL32, RpL34b, RpL35, RpL36, RpL4, RpL41, RpL7A, RpLP1, Rpp20, RpS10b, RpS14b, RpS15Aa, RpS16, RpS18,
RpS19a, RpS2, RpS27, RpS28b, RpS3A, RpS5a, RpS6, RpS8, Rtnl1, Rubicon, rut, Sar1, SC35, scaRNA:MeU1b-A234, scaRNA:MeU5-C46, sdk, sdt, Seipin, SelG, sens-2, Serinc, Sesn, Set2, Setd3, sgll,
Sgt, Shawn, shot, Shrm, sick, skd, SkpA, SLIRP2, sloth1, sloth2, Smg5, Smyd3, sncRNA:204, snoRNA:2R:9445205, snoRNA:2R:9445410, snoRNA:Me18S-A425, snoRNA:Me18S-C1096, snoRNA:Me28S-A2113, snoRNA:Me28S-A774a, snoRNA:Me28S-A774b, snoRNA:Me28S-A982a, snoRNA:Me28S-G2173, snoRNA:Me28S-G3255a, snoRNA:Me28S-U2134a, snoRNA:Me28S-U2134b,
snoRNA:Or-aca2, snoRNA:Or-aca5, snoRNA:Or-CD11a, snoRNA:Or-CD11b, snoRNA:Or-CD11c, snoRNA:Or-CD8, snoRNA:Psi18S-176, snoRNA:Psi18S-920, snoRNA:Psi28S-1153, snoRNA:Psi28S-1175a, snoRNA:Psi28S-1232, snoRNA:Psi28S-2949, snoRNA:U3:9B, snoRNA:U49:66Da, snoRNA:U49:66Db, Snx21, Sodh2, Son, sp3, Spec2, Spn, Src64B, srl, SrpRbeta, Ssl1,
stan, strat, Strn-Mlck, Stt3A, sty, sub, sug, Sur-8, Syx4, t-cup, tank, Tcs5, Ten-a, Thor, Tim17a2, tin, Tina-1, Toll-7, Tollo, Top1, Top3beta, TRAM, Trf4-1, trio, tRNA:Ile-AAT-1-9,
tRNA:Trp-CCA-2-2, Trp1, TrxT, Tsp3A, Tsp66E, TTLL5, tty, tun, Tusp, twz, tzn, U2af50, Ubr3, Uck, Ufsp1, Ugalt, Ugt36D1, Uhg4, unc-5, Vha13, Vha68-2, vib, vig2, Vps33B, WASp,
waw, Wdr62, Wdr81, wech, wit, wls, wuho, yip2, yki, yps, yuri, Zasp52

Factor: CG7987 (uncharacterized protein)
